# combined immunodeficiency due to STK4 deficiency

Organism: Homo sapiens
Source: GenCC gene-disease validity submissions

Genes (2):
- MST1 (macrophage stimulating 1): moderate (autosomal recessive, Ambry Genetics)
- STK4 (serine/threonine kinase 4): definitive (autosomal recessive, Ambry Genetics); definitive (autosomal recessive, ClinGen) PMID:11278283 PMID:19073936; strong (autosomal recessive, Labcorp Genetics (formerly Invitae)) PMID:22174160 PMID:22952854; supportive (autosomal recessive, Orphanet) PMID:22174160 PMID:22294732; 1 more

Identifier: MONDO:0013934
